Disease: pantothenate kinase-associated neurodegeneration
Species: Danio rerio
Database: Alliance of Genome Resources disease annotations
Description: A neurodegeneration with brain iron accumulation that has material basis in autosomal recessive inheritance of mutation in the PANK2 gene on chromosome 20p13.
Identifier: DOID:3981
Synonyms: brain iron accumulation type I syndrome; Hallervorden Spatz disease; Hallervorden Spatz syndrome; Harp Syndrome; Hypoprebetalipoproteinemia, Acanthocytosis, Retinitis Pigmentosa, and Pallidal Degeneration; juvenile-onset neuroaxonal dystrophies
Parent terms: is a autosomal recessive disease; is a neurodegeneration with brain iron accumulation; is a movement disease; is a basal ganglia disease; is a Nervous System Heredodegenerative Disorders
Evidence codes: IEA electronic annotation; TAS traceable author statement

Associated genes (7):
- pank1a (pantothenate kinase 1a): implicated via orthology, IEA based on CAB1 (Sce), fbl (Dme)
- pank1b (pantothenate kinase 1b): implicated via orthology, IEA based on CAB1 (Sce), fbl (Dme)
- pank2 (pantothenate kinase 2): implicated, TAS PMID:26476142 | implicated via orthology, IEA based on PANK2 (Hsa), Pank2 (Mmu)
- pank4 (pantothenate kinase 4 (inactive)): implicated via orthology, IEA based on CAB1 (Sce)
- sncb (synuclein, beta): marker via orthology, IEA based on SNCB (Hsa)
- sncga (synuclein, gamma a): marker via orthology, IEA based on SNCG (Hsa)
- sncgb (synuclein, gamma b (breast cancer-specific protein 1)): marker via orthology, IEA based on SNCG (Hsa)
